microRNA set: DEAD/H-box RNA helicase binding
Species: Homo sapiens
Database: miEAA, miRPathDB GO Molecular function mature

microRNAs (6):
- hsa-miR-135b-5p
- hsa-miR-145-5p
- hsa-miR-23a-3p
- hsa-miR-31-5p
- hsa-miR-4290
- hsa-miR-675-3p
